Transcription factor: ZNF547 (zinc finger protein 547)
Species: Homo sapiens
Database: ChEA3 tissue library, muscle
Content: genes co-expressed with the factor in samples of this tissue

Co-expressed genes (300):
WASHC3 RP11-226L15.1 SUGCT IFT46 AGA NAT1 SLC35A1 TMEM17 MED31 PPIAP21 NEDD8 TMEM14A SDAD1P1 HIKESHI RIDA SDF2 RP11-713H12.1 PTS ZNF830 RPL32P29 THAP1 PIH1D2 VCF2 TPT1P3 RBIS
FASTKD3 COMMD3 RPL12P37 TAF12 POLR2F POP5 MRPS18C OSCP1 EEF1AKMT1 ATP6V0E1 AP000580.1 ZCRB1 SEPTIN7P4 CDADC1 FRG1 RPS27L TMEM60 PEX3 FRG1CP EAPP METTL18 PTRHD1 AC005776.1 LAMTOR3 AMZ2P1
MRPS14 RP11-269M20.1 ITGAE RP11-124D2.1 RPS18P9 DCTN6 TMSB10P2 OST4 RP11-480N24.4 CRIPT RPS4XP2 MED7 C2orf76 SRP19 RPL3P10 GTF2H5 DNAJC25-GNG10 CSTA POLR2K RPL39P38 RP11-215A21.2 LSM3 IFT25 RP11-465N4.2 RPL15P3
AC020550.7 PSMG2 IFTAP RPL23AP19 C8orf48 NDUFAF2 ATP6V1D C1orf54 RP11-16F15.2 RP11-111F5.5 TMA7 IFI27L1 RP11-158N24.1 SYF2 RPS20P14 LY96 KRT8P25 PPCS IER3IP1 SERF2 ITLN2 LRIF1 SUMO1 TXNDC9 RP11-242D8.3
CTC-398G3.2 TSLIG1 RWDD1 ISY1 C1GALT1C1 NRBF2 UFC1 TMEM126B ZBED11 NDUFC2-KCTD14 RNF181 AK6 C11orf98 PHAX RP1-249H1.3 KRT10-AS1 FAM229B SKIC8 RP11-481E4.1 C5orf46 COX16 RP11-451M19.2 PIERCE2 TOMM5 RP11-248E9.7
FRG1BP PFDN4 RP11-941H19.1 CIDECP1 CISD1P1 RP11-492M23.2 C19orf53 MPHOSPH6 MTCO2P2 BTF3P5 SPESP1 RP11-430L17.1 NAA38 CTC-550M4.1 TMEM126A RP11-5P22.1 RP11-151F5.2 ROMO1 RP11-221H10.2 ANAPC10 RPL21P42 CENPS CFAP300 CTD-2184D3.1 LSM5
CTC-512J14.1 WDR53 DPCD CKLF SCP2 THOC7 RPL12P1 FAM114A2 KIF9 TRAPPC2L PFDN5 MRPL21 RPL26L1 ZNF271P RAMAC ORMDL2 FANK1 LSM1 TMCO1 TECRP1 RP11-214O14.1 DNAJC15 DGUOK EEF1A1P41 OSTCP1
HSF2BP SEM1 AC093142.2 TMEM35B ZNG1B PIN4 RPL21P33 AC009414.1 RPL22P19 DPY30 BPGM TMEM179B VPS29 COMMD8 SFR1 RP11-458F8.3 PDCD10 C9orf78 PSMB3 RPL26P19 FTLP3 UBL5 ENY2 JKAMP SLIRP
RP4-725G10.3 ZCCHC17 TMEM256 RP11-9D8.1 RPL23AP38 GTF2H1 TPRKB AL592183.1 AC010468.1 FUNDC1 COMMD6 DAD1 THUMPD2 RP5-1189B24.1 CLP1 RP11-864N7.2 THYN1 RP11-24H1.1 RPL23AP73 RP11-139K1.2 TMEM242 VEPH1 NOP10 SAP18 RP11-365F18.1
RP11-715J22.1 RP11-203F10.6 CHCHD1 TFB1M LAMTOR5 ATP5F1E RPLP1P6 ELOB DYNLT3 RP11-175B9.3 DPH3 IQCK YAE1 DUSP11 AC005480.1 PET100 RP11-277I20.3 SETD9 CWC25 RPL34P34 TAF13 GTF2B RP11-14C10.2 ATP6V1G1 CMKLR2
RPL5P8 AC114737.3 PSENEN RPS4Y2 RPL17P25 RPL23AP3 RP1-199J3.5 RPL21P4 GNPDA2 MTCP1 WDR83OS RP11-613M5.2 MEIG1 AC005262.4 PIGF RPL36AL MRPS36P1 CD244 RPL7P51 SS18L2 ATPSCKMT RNF19BPY TAF9 RP1-182O16.1 RP11-234A1.1
RPL15P1 RPL12P26 SKP1 TXNP4 RAB9A IFT74 MED4 DNAJC19P9 TIMM8B PSMC1P5 RSRC1 CTD-2302E22.1 AC009238.6 TMBIM4 RPS26P31 GTF2A2 TMEM267 RWDD3 SF3B6 MED21 RPL21P39 ATOX1 LEO1 RP4-756H11.5 SEC61G
